retinotectal tract
Danio rerio, FishEnrichr library Phenotype GeneRIF Predicted zscore

Set type: genes predicted for the term from their co-expression with genes already linked to it

Genes (100):
actl6a, ajuba, akt2, alcamb, amotl2a, arf1, bms1, boc, cdh2, cdkn1ca, cemip2, cers2b, col18a1a, col4a5, col4a6, cxcl12b, cyp26c1, cyp2aa9, dag1, dla, dlc, dld, e2f7, efnb2b, elavl1a,
epha4a, ephb4a, ephb4b, ewsr1a, fbl, fbn3, fgf3, fgfr1a, foxc1a, fras1, frem1b, frem3, fzd7a, gatm, gbx2, gfpt1, gli1, gli2a, gli2b, gpc4, greb1, gspt1l, hdac1, her8a, hmcn2,
hoxb1a, hoxd4a, igf2bp1, isl2a, jam3b, krt8, lama1, lamb1a, lfng, lig3, meis3, meox1, mmp15b, myf5, naca, net1, neurog1, nkx2.7, nog1, notch3, nrarpa, paics, panx1a, pard6gb, pes1,
plod1a, prim1, prps1a, ptch2, rad21a, rax, rbmx, sae1, sec31a, selenoh, serpinh1b, six3b, smarca4a, smo, sulf1, tfap2a, tfap2c, vangl2, wls, wnt3a, wnt5b, yap1, ybx1, zbtb16a, znf503
